# negative regulation of vasoconstriction

Organism: Homo sapiens
Source: Harmonizome dataset GO Biological Process Annotations 2025
Set type: biological process
Association: gene-biological process associations from curated gene annotations
Measurement: association by literature curation

Any process that stops, prevents, or reduces the frequency, rate or extent of vasoconstriction. (Gene Ontology, GO_0045906)

Genes (8):
- ADM (adrenomedullin)
- BMPR2 (bone morphogenetic protein receptor type 2)
- DOCK4 (dedicator of cytokinesis 4)
- DOCK5 (dedicator of cytokinesis 5)
- ITGA4 (integrin subunit alpha 4)
- ITGA9 (integrin subunit alpha 9)
- ITGB1 (integrin subunit beta 1)
- SVEP1 (sushi, von Willebrand factor type A, EGF and pentraxin domain containing 1)

Link: http://amigo.geneontology.org/amigo/term/GO:0045906
